Organism: Mus musculus
Source: RegNetwork

Targets (100):
Abcc8, Abhd8, Actl11, Agap2, AI316807, Atp6v0c, Babam1, Bbc3, Bcar1, Btnl2, Cabp1, Caln1, Camkk1, Ccdc121, Cdc40, Cdkn1a, Chmp4b, Chn2, Chst4, Clpsl2, Cltc, Ctdspl, Cuedc2, Dedd, Dhx57,
Dyrk1b, E2f1, En1, Etv5, Etv6, Exoc3l2, Flot2, Frs3, Glipr2, Grik5, H2al1k, Hnrnpf, Hspb6, Irf2, Irf2bp1, Itga10, Kcnc3, Kcnf1, Klrb1b, Kremen1, Lcor, Maf1, Map4, Map7d1, Mll2,
Nckap5l, Nf2, Nlrp4b, Nova2, Nup153, Osbp2, Osr2, Otub1, Pcnx3, Pde2a, Pelp1, Pex11b, Pfkm, Phc1, Popdc3, Pou2f3, Pou3f1, Ppp1r10, Ppp1r12c, Ppp1r1a, Ppp4r1, Prkar1a, Psd, Rab12, Rbm24,
Rell2, Ret, Sarnp, Scrt1, Sdc4, Semg1, Sgms1, Sgsm1, Slc16a10, Slc4a11, Smarcc2, Snx3, Sptbn1, Srrm2, Tlx3, Trappc10, Tssk2, Ttc39b, Ubald1, Ubash3b, Usp10, Vps37d, Zfp318, Zfp36l2, Zfp385a

Regulator: mmu-miR-675-5p
